Crtc1 (CREB regulated transcription coactivator 1)
Mus musculus, TFLink, small-scale evidence

Targets (1):
- Creb1 (cAMP responsive element binding protein 1): inferred by curator [TRRUST]; PMID 29087512, 18495750
